# BL7338 (LRWD1)

Organism: Homo sapiens
Source: Harmonizome dataset NURSA Protein Complexes
Set type: protein complex
Association: protein-protein complex associations by identification of protein in complex recovered using IP-MS
Measurement: protein complex by immuno-precipitation followed by mass spectrometry

Genes (151):
ABCF3, ACTG1, ACTG2, AFG2A, AHNAK, ARF5, ASH1L, BAG3, BRD7, CACNB1, CCAR2, CCT2, CCT3, CCT5, CDC73, CEP170, CHTF18, CKAP5, CLASP2, CNOT1, CTNND1, DCD, DDX39A, DHX38, DIAPH2,
DSP, EEF1A1, EEF1A2, EEF1B2, EFTUD2, EHMT1, EHMT2, EIF4G1, EIF4G3, FASN, FHL3, FLNA, GATAD2B, GCN1, GOLGA2, GPX1, GTF2I, GTF3C5, HDAC1, HECTD1, HNRNPK, HNRNPM, HSP90AB1, HSPA1B, HSPA1L,
HSPA2, HSPA5, HSPA6, HSPA8, HSPB1, IMPDH2, IQGAP1, IRF2BP1, IRF2BP2, KCTD10, KIF21A, KIF21B, KIF23, KIF2C, LMNA, LMNB2, LRWD1, MACF1, MAP7, MATR3, MRE11, MSH2, MSH6, MTA2, MTHFD1,
MTSS2, NCOR1, NDRG1, NUMA1, ORC2, ORC3, ORC5, PCBP1, PFKP, PLOD1, PLOD2, PLOD3, POLD1, PPFIA1, PPFIA2, PPP2R1A, PRAMEF9, PRDX1, PRPF6, PSMC5, PSMD2, PUF60, RAB11FIP5, RACGAP1, RAD50,
RAVER1, RFC2, RFC3, RFC4, RFC5, RPL13, RPL7, RPLP0, RPS4Y1, RUVBL1, RUVBL2, SEC16A, SEPTIN2, SEPTIN9, SLTM, SMARCA4, SMC1A, SMC4, SNRNP200, SNX33, TAF5L, TAF6, TANC1, TARBP1, TARDBP,
TCOF1, TOP2A, TP53BP1, TRAFD1, TRIM25, TRIM28, TUBA1C, TUBA3E, TUBA4A, TUBB, TUBB2A, TUBB4B, TUBB6, TUBB7P, UBR4, VARS1, VIM, WIZ, WNK1, WRNIP1, XRCC6, YWHAB, ZBTB2, ZC3H11A, ZNF639,
ZNF839
